microRNA set: GO0031095 platelet dense tubular network membrane
Species: Homo sapiens
Database: miEAA, miRWalk GO mature

microRNAs (29):
- hsa-miR-100-5p
- hsa-miR-32-5p
- hsa-miR-324-5p
- hsa-miR-23b-3p
- hsa-miR-935
- hsa-let-7c-5p
- hsa-miR-26b-5p
- hsa-let-7a-5p
- hsa-miR-155-5p
- hsa-let-7f-5p
- hsa-miR-340-5p
- hsa-miR-484
- hsa-miR-877-3p
- hsa-miR-31-5p
- hsa-miR-221-3p
- hsa-let-7b-5p
- hsa-miR-15b-5p
- hsa-miR-142-3p
- hsa-miR-7-5p
- hsa-miR-671-5p
- hsa-miR-197-3p
- hsa-miR-34a-5p
- hsa-miR-128-3p
- hsa-miR-1226-3p
- hsa-miR-335-5p
- hsa-miR-424-5p
- hsa-miR-92a-3p
- hsa-miR-96-5p
- hsa-miR-30a-5p
